PMC2909662__F1
Homo sapiens, Harmonizome dataset PFOCR Pathway Figure Associations 2024

Signaling pathways of TLR4 (Pathway Figure Optical Character Recognition, )

Study: PMC2909662
Link: https://pfocr.wikipathways.org/figures/PMC2909662__F1.html
Set type: pathway
Association: protein-pathway associations extracted from figures in published literature
Measurement: association by literature curation

Genes (10):
- TLR1 (toll like receptor 1)
- MYD88 (MYD88 innate immune signal transduction adaptor)
- MAL (mal, T cell differentiation protein (MAL blood group))
- TLR2 (toll like receptor 2)
- TRAF6 (TNF receptor associated factor 6)
- TRAF3 (TNF receptor associated factor 3)
- RELA (RELA proto-oncogene, NF-kB subunit)
- TLR4 (toll like receptor 4)
- IRF3 (interferon regulatory factor 3)
- TLR3 (toll like receptor 3)
